MP:0001441 increased grooming behavior
Mus musculus, Enrichr library MGI Mammalian Phenotype 2017

Set type: genes associated with a phenotype

Genes (36):
Arhgap32, Cntnap2, Crebbp, Cyp19a1, Dlg4, Drgx, Eif4ebp2, En2, Fmr1, Foxo6, Gtf2ird1, Hoxb8, Hprt1, Htt, Itpr3, Jakmip1, L1cam, Lrrk2, Mbd5, Mecp2, Nat8l, Nbea, Neurod2, Nos1, Nrxn1,
PCDHA, Prex1, Prrt2, Qki, Shank2, Shank3, Slc6a5, Slc6a8, Slitrk5, Syn2, Tnf
